Organism: Mus musculus
Source: CellMarker 2.0
Tissue: Retina
Condition: normal

Marker genes (13):
- Mapk4 (mitogen-activated protein kinase 4): single-cell sequencing (PMID 30018341)
- Ccn1 (cellular communication network factor 1): reported as Cyr61; single-cell sequencing (PMID 30018341)
- Trhr (thyrotropin releasing hormone receptor): single-cell sequencing (PMID 30018341)
- Drd5 (dopamine receptor D5): single-cell sequencing (PMID 30018341)
- Htr2a (5-hydroxytryptamine (serotonin) receptor 2A): single-cell sequencing (PMID 30018341)
- Oxtr (oxytocin receptor): single-cell sequencing (PMID 30018341)
- Nhlh1 (nescient helix loop helix 1): single-cell sequencing (PMID 30018341)
- Ccer2 (coiled-coil glutamate-rich protein 2): single-cell sequencing (PMID 30018341)
- Neurod6 (neurogenic differentiation 6): single-cell sequencing (PMID 30018341)
- Lct (lactase): single-cell sequencing (PMID 30018341)
- Mmp17 (matrix metallopeptidase 17): single-cell sequencing (PMID 30018341)
- Oas1e (2'-5' oligoadenylate synthetase 1E): single-cell sequencing (PMID 30018341)
- Tcim (transcriptional and immune response regulator): single-cell sequencing (PMID 30018341)

Cell type: Rheaume et al.Nat Commun.31, Retina
Cell Ontology: CL:0000740
Papers: Single cell transcriptome profiling of retinal ganglion cells identifies cellular subtypes. Nature communications 2018 (PMID 30018341)
